# hsa-miR-625-5p

Organism: Homo sapiens
Source: Harmonizome dataset MiRTarBase microRNA Targets
Set type: microRNA
Association: target gene-microRNA associations from low-throughput or high-throughput microRNA targeting studies
Measurement: association by data aggregation

Genes (15):
SERBP1, H2BC4, ASH1L, NTRK3, CERS2, IL12RB2, FHIT, SP1, AHR, NPM1, PRR13, PLEKHJ1, ILK, SPATC1L, ADAR

Link: http://mirtarbase.mbc.nctu.edu.tw/php/detail.php?mirtid=MIRT006365
